phosphoribosylaminoimidazolesuccinocarboxamide synthase activity
Arabidopsis thaliana, Gene Ontology annotations

Catalysis of the reaction: 5-amino-1-(5-phospho-D-ribosyl)imidazole-4-carboxylate + L-aspartate + ATP = (2S)-2-[5-amino-1-(5-phospho-beta-D-ribosyl)imidazole-4-carboxamido]succinate + ADP + 2 H+ + phosphate.

Identifier: GO:0004639
Parent terms: is a acid-amino acid ligase activity
Aspect: molecular function
Evidence codes: IBA biological aspect of ancestor; IEA electronic annotation

Genes annotated directly (1):
- PUR7 (purin 7): enables, IEA; IBA
